Disease: RAUCH-STEINDL SYNDROME
Species: Rattus norvegicus
Database: Rat Genome Database disease ontology annotations
Description: This disease is characterized by poor pre- and postnatal growth, characteristic dysmorphic facial features, and variable developmental delay with delayed motor and speech acquisition and impaired intellectual function. The phenotype represents a mild form of Wolf-Hirschhorn syndrome.
Identifier: DOID:9004360
Synonyms: NSD2-RELATED CONDITION; RAUST; WOLF-HIRSCHHORN LIKE SYNDROME
Parent terms: is a intellectual disability; is a Developmental Disease
Evidence codes: ISO sequence orthology

Genes annotated directly (1):
- Nsd2 (nuclear receptor binding SET domain protein 2): ISO from OMIM; ISO from ClinVar PMID:11252005
